# STK10 (serine/threonine kinase 10)

Organism: Homo sapiens
Source: KEA3, STRING library
Content: functional partners from STRING

Associated proteins (338):
A1BG-AS1, ABHD8, ACVRL1, ADAM10, ADAM8, ADD3, ADGRG3, AGPAT2, AGTR2, AHNAK, ALAD, ALB, ALDH3B1, ANKRD33, ANKS1A, ANO6, AP1M1, APOH, ARAF, ARHGEF4, ARPP19, ASAP1, ATP11A, ATP6V1D, ATP8A1,
ATP8B4, B4GALT5, BLK, BRAF, BRCA2, BSDC1, BST1, BTK, BTNL3, C16orf95, C3AR1, CAB39, CALD1, CCDC120, CCDC28B, CCDC39, CD177, CD300LG, CD33, CD36, CD47, CD53, CD59, CD72, CD93,
CDC25C, CDC42, CDC42BPA, CDC42EP1, CDC50A, CDHR4, CDK5R2, CEACAM1, CEACAM3, CEACAM8, CERS2, CES2, CFAP298, CFAP36, CFAP46, CHRNB4, CKAP4, CLEC12A, CLEC4D, CLEC5A, CMTM6, CNOT12, CPNE3, CRLF3, CSN2,
CYBA, CYBB, CYTIP, DAPK3, DBNL, DEGS1, DGAT1, DGKE, DKK2, DNAJC5, DNAJC6, DOCK2, DTD2, EML2, EPB41L3, EPS8, EPS8L1, EPS8L2, EPS8L3, ERVMER34-1, ETV3, EZR, FAM117B, FAM228A, FAM53B,
FBXW11, FCAR, FGF18, FGR, FIBIN, FLRT3, FPR2, FRMD4A, FRMD4B, GAK, GC, GCM2, GCSAM, GIGYF2, GIT2, GNAI2, GPR153, GPR180, GPR84, GRTP1, GTF2A1, HCK, HDX, HGSNAT, HINT2,
HMOX2, HS3ST4, HSD17B1, HVCN1, IL16, IL9R, INAFM1, INAVA, IRX3, IRX6, ITGAL, ITGAM, ITGAV, ITGB2, KCNAB2, KIFC1, KLF3, KLKB1, KSR1, KSR2, LAIR1, LAMTOR1, LAMTOR2, LAMTOR3, LAPTM5,
LCK, LCP2, LIPE, LYN, MAP2K1, MAP2K2, MAP2K5, MAP2K7, MAP4K1, MAP4K3, MAP4K4, MATN3, MBP, MCEMP1, MCMBP, MCRIP1, METTL6, MICAL1, MINK1, MISP, MLEC, MLLT11, MMP25, MOB1A, MOB1B,
MOB2, MOSPD2, MPEG1, MRAS, MS4A3, MSN, MST1, MTHFS, MTMR4, MYO1A, MYO1F, MYO5B, MYO9B, NAA11, NDEL1, NF2, NHERF1, NHERF2, NOXO1, OGA, OLR1, ORMDL3, OSBPL8, OXSR1, P2RX1,
PAK5, PARD3, PDZK1, PET100, PGRMC1, PHLDB1, PIGR, PIK3AP1, PIK3CD, PLAAT2, PLAU, PLAUR, PLBD1, PLCD4, PLD1, PLEKHA6, PLEKHM3, PLEKHO2, PLK1, PLK2, PLK3, PLK4, PLK5, PODXL, PPARGC1B,
PPM1H, PPP1R14A, PPP1R16B, PRSS16, PTPN3, PTPN7, PTPRB, PTPRC, PTPRE, PTPRG, PTPRJ, RAB37, RAB44, RAC2, RAF1, RAI14, RALBP1, RANBP17, RAP1A, RAP2B, RBFOX2, RBPMS, RDX, RERE, RGS3,
RHBDF1, RHOBTB3, RNF103, RNF216, RPL39L, RRBP1, RTN4RL1, SASH1, SASH3, SCAMP1, SEL1L, SEPTIN8, SH3BP5, SH3BP5L, SHC4, SIAH3, SLC15A4, SLC25A16, SLC27A2, SLC2A3, SLC2A5, SLC44A1, SLC44A2, SLC44A3, SLC44A4,
SLC44A5, SLC45A4, SLCO4C1, SNAP23, SNAP25, SNRNP25, SPN, SPOUT1, SPRR2B, SPTAN1, SPTBN1, SRC, ST20-MTHFS, STAG1, STAG3, STK16, STK17B, STK24, STK26, STK38, STOM, STRA8, STRADA, STYX, SULT1E1,
SUPT7L, TAOK1, TAOK2, TAOK3, TARM1, TAS1R1, TAS1R2, TAS1R3, TBCD, THRAP3, TKTL1, TMBIM1, TMC6, TMEM37, TMEM63A, TNFRSF1B, TNK2, TOM1, TPST2, TRIM34, TRPM2, TSPAN14, TTK, TTR, TXK,
UBAP2L, UBR4, UBTD2, VAMP8, VASP, VPS37B, VRK2, YLPM1, ZFHX4, ZMYND19, ZNF410, ZNF597, ZNF787
